Organism: Candida tropicalis MYA-3404
Source: Gene Ontology annotations
Aspect: molecular function
Evidence codes: IEA electronic annotation

Genes annotated directly: enables, IEA (9):
- MSH6 (mismatch repair ATPase)
- CTRG_00856 (MutS family protein)
- MSH2 (mismatch repair ATPase)
- MLH3 (mismatch repair protein)
- CTRG_00376 (mismatch repair ATPase)
- PMS1 (ATP-binding mismatch repair protein)
- CTRG_00493 (MutS family protein)
- MLH1 (mismatch repair ATPase)
- MSH3 (mismatch repair protein)

GO term: mismatched DNA binding
Binding to a double-stranded DNA region containing one or more mismatches.
Identifier: GO:0030983
Synonyms: mispair binding; mispaired DNA binding
Parent terms: is a double-stranded DNA binding
